glomerular parietal epithelial cell differentiation
Mus musculus, Gene Ontology annotations

The process in which a relatively unspecialized cell acquires specialized features of a glomerular parietal epithelial cell. Glomerular parietal epithelial cells are specialized epithelial cells that form tight junctions as a barrier to protein transport.

Identifier: GO:0072139
Parent terms: is a glomerular epithelial cell differentiation
Child terms with annotated genes: glomerular parietal epithelial cell development (1)
Aspect: biological process
Evidence codes: IEA electronic annotation; ISO sequence orthology; ISS sequence or structural similarity

Genes annotated directly (2):
- Cd24a (CD24a antigen): involved in, ISS; IEA; ISO
- Prom1 (prominin 1): involved in, ISO

Further genes annotated to more specific terms (1):
- Foxj1 (forkhead box J1)
